# GCGUUUC

Organism: Homo sapiens
Source: miEAA, miRBase Seed family mature

microRNAs (1):
- hsa-miR-6854-3p
